SLC12A9 (Homo sapiens): relations recorded in curated interaction databases

SLC12A9 interacts with ADGRG5 (IntAct/BioGRID) [PMID 28514442, 33961781]; ANK2 (IntAct) [PMID 26496610]; APBA1 (BioGRID) [PMID 33961781]; ASPSCR1 (BioGRID) [PMID 33961781]; C3orf52 (BioGRID) [PMID 33961781]; C5AR2 (IntAct/BioGRID) [PMID 28514442, 33961781]; CHRNA9 (BioGRID) [PMID 26186194]; CHRND (BioGRID) [PMID 33961781]; CIT (BioGRID) [PMID 31586073]; CLRN2 (BioGRID) [PMID 33961781]; CPSF4 (HPRD) [PMID 11060040]; CTXN1 (BioGRID) [PMID 33961781]; CX3CL1 (BioGRID) [PMID 33961781]; ENTREP1 (IntAct/BioGRID) [PMID 26186194, 28514442, 33961781]; GPR17 (BioGRID) [PMID 33961781]; GPR21 (IntAct/BioGRID) [PMID 28514442, 33961781]; HNRNPH1 (BioGRID) [PMID 26760575]; HSPA8 (BioGRID) [PMID 33961781]; KCNA10 (IntAct/BioGRID) [PMID 28514442, 33961781]; KCNA2 (BioGRID) [PMID 33961781]; KCNK16 (BioGRID) [PMID 33961781]; LGALS3 (BioGRID) [PMID 33961781]; LGALS8 (IntAct/BioGRID) [PMID 26186194, 28514442, 33961781]; LGALS9 (BioGRID) [PMID 26186194]; LMBR1L (BioGRID) [PMID 31073040].
SLC12A9 interacts with MANSC1 (IntAct/BioGRID) [PMID 28514442, 33961781]; MCOLN3 (IntAct/BioGRID) [PMID 26186194, 28514442, 33961781]; MS4A15 (BioGRID) [PMID 33961781]; NKAIN1 (BioGRID) [PMID 33961781]; NMUR2 (IntAct/BioGRID) [PMID 28514442, 33961781]; NPC1 (BioGRID) [PMID 33144569]; OR10H2 (BioGRID) [PMID 33961781]; OR1D4 (BioGRID) [PMID 33961781]; OR4N2 (BioGRID) [PMID 33961781]; P2RY1 (BioGRID) [PMID 33961781]; POPDC2 (BioGRID) [PMID 26186194, 33961781]; PTGIR (IntAct/BioGRID) [PMID 28514442, 33961781]; PTH1R (IntAct/BioGRID) [PMID 26186194, 28514442]; RXFP1 (BioGRID) [PMID 33961781]; SEMA7A (IntAct/BioGRID) [PMID 28514442, 33961781]; SIDT2 (BioGRID) [PMID 33961781]; SLC18A1 (IntAct/BioGRID) [PMID 28514442, 33961781]; SLC30A2 (BioGRID) [PMID 33961781]; SLC41A3 (BioGRID) [PMID 33961781]; TMEM268 (BioGRID) [PMID 33961781]; TMEM74 (BioGRID) [PMID 33961781]; TPRA1 (IntAct/BioGRID) [PMID 28514442, 33961781]; TRIM67 (BioGRID) [PMID 36215168]; TTYH1 (BioGRID) [PMID 33961781]; UPK1A (IntAct/BioGRID) [PMID 28514442].
SLC12A9 interacts with ZDHHC12 (BioGRID) [PMID 33961781]; ZNF526 (IntAct/BioGRID) [PMID 26496610].